Compound: PD135102
Species: Homo sapiens
Database: Probes & Drugs

Targets (5):
- BLK (BLK proto-oncogene, Src family tyrosine kinase): covalent; biochemical pActivity 6.8
- BMX (BMX non-receptor tyrosine kinase): covalent; biochemical pActivity 7.88
- BTK (Bruton tyrosine kinase): covalent; biochemical pActivity 7.79
- JAK3 (Janus kinase 3): covalent; biochemical pActivity 6.72
- MTOR (mechanistic target of rapamycin kinase): biochemical pActivity 6.19
